C3 (Homo sapiens): relations recorded in curated interaction databases

C3 interacts with ABL1 (HPRD) [PMID 4062888]; ACP3 (HPRD) [PMID 15174051]; AGPAT1 (BioGRID) [PMID 33961781]; AGR2 (IntAct/BioGRID) [PMID 32296183]; AGRN (BioGRID) [PMID 29872149]; APOA1 (HPRD) [PMID 15174051]; APOL1 (HPRD) [PMID 15174051]; ASCC1 (IntAct/BioGRID) [PMID 26186194, 28514442, 33961781]; ASF1B (IntAct) [PMID 17353931]; ASXL1 (BioGRID) [PMID 36180891]; ASXL2 (BioGRID) [PMID 36180891]; ATG16L1 (BioGRID) [PMID 30293775]; BAZ1B (HPRD) [PMID 15174051]; C18orf21 (BioGRID) [PMID 33961781]; C1QBP (IntAct) [PMID 28565870]; C1R (HPRD) [PMID 12645945]; C1S (HPRD) [PMID 12645945]; C2 (HPRD) [PMID 3546307]; C3AR1 (HPRD) [PMID 11342658]; C4A (HPRD) [PMID 17051150]; C4B (HPRD) [PMID 17051150]; C4B_2 (HPRD) [PMID 17051150]; C5 (IntAct/BioGRID/HPRD) [PMID 11367533, 17051150, 21217642]; C5AR2 (HPRD) [PMID 11773063]; CA8 (IntAct/BioGRID) [PMID 28514442, 33961781].
C3 interacts with CCR1 (BioGRID) [PMID 33961781]; CD46 (IntAct/HPRD) [PMID 1717583, 23086448]; CDK15 (IntAct/BioGRID) [PMID 28514442, 33961781]; CERS3 (BioGRID) [PMID 33961781]; CFB (IntAct/DIP/BioGRID/HPRD) [PMID 10610782, 11367533, 17051160, 19255449]; CFH (IntAct/DIP/BioGRID/HPRD) [PMID 9291131, 11367533, 17051160, 21317894, 21979047]; CFHR3 (BioGRID/HPRD) [PMID 10622723]; CFHR4 (IntAct/BioGRID/HPRD) [PMID 10622723, 20042240]; CFHR5 (BioGRID/HPRD) [PMID 11058592]; CFI (BioGRID/HPRD) [PMID 1401896, 8648130, 9291131]; CFP (IntAct/BioGRID/HPRD) [PMID 3421908, 11513971, 17051160, 24355864]; CFTR (IntAct/BioGRID) [PMID 26618866]; CHRDL2 (BioGRID) [PMID 33961781]; CIR1 (BioGRID) [PMID 33961781]; COPE (BioGRID) [PMID 35271311]; CPN1 (BioGRID/HPRD) [PMID 11939578]; CR1 (HPRD) [PMID 9988761, 17051160]; CR2 (BIND/IntAct/HPRD) [PMID 11387479, 11684127, 15713468, 17051160, 21527715]; CTR9 (HPRD) [PMID 15174051]; CTSG (IntAct/HPRD) [PMID 1861080, 24355864]; CUL3 (IntAct) [PMID 34591642]; DDX19B (IntAct/BioGRID) [PMID 26186194, 28514442]; DDX31 (IntAct/BioGRID) [PMID 28514442, 33961781]; DYNC1H1 (BioGRID) [PMID 35271311]; DYNLL2 (BioGRID) [PMID 35271311].
C3 interacts with EFEMP2 (IntAct/BioGRID) [PMID 32296183]; EGFL8 (BioGRID) [PMID 33961781]; EP300 (BioGRID) [PMID 30110629]; EYA1 (BioGRID) [PMID 28675297]; F13B (IntAct) [PMID 31159152]; FAM20C (IntAct) [PMID 22582013]; FANCD2 (BioGRID) [PMID 31180492]; FBXW7 (BioGRID) [PMID 33658012]; FN1 (BioGRID/HPRD) [PMID 15174051, 23750785]; FNDC1 (BioGRID) [PMID 33961781]; FNDC5 (BioGRID) [PMID 33961781]; FOXO1 (BioGRID) [PMID 36964488]; GC (HPRD) [PMID 2824652]; GDPD1 (IntAct/BioGRID) [PMID 26186194, 28514442, 33961781]; GFM1 (BioGRID) [PMID 35831314]; GJA1 (BioGRID) [PMID 35391932]; GNG8 (BioGRID) [PMID 33961781]; GOLGA6L9 (IntAct/BioGRID) [PMID 32296183]; GOT1 (BioGRID) [PMID 33961781]; GPR141 (BioGRID) [PMID 33961781]; H2BC17 (BioGRID) [PMID 24981860]; HCN1 (BioGRID) [PMID 33961781]; HMGB1 (IntAct/BioGRID) [PMID 29721183]; HMGCLL1 (BioGRID) [PMID 33961781]; HNF4A (BIND) [PMID 14988562].
C3 interacts with HNRNPA1 (BioGRID) [PMID 25324306]; HRG (BioGRID) [PMID 24981860]; HSP90AA1 (BioGRID) [PMID 31273033]; IGHG1 (HPRD) [PMID 15174051]; IGHM (IntAct/HPRD) [PMID 15174051]; IGKC (HPRD) [PMID 15174051]; ING4 (IntAct/BioGRID) [PMID 24981860]; ITGAM (BioGRID/HPRD) [PMID 4062888, 23134465]; ITGAX (BioGRID/HPRD) [PMID 4062888, 7512600]; ITGB2 (BioGRID) [PMID 4062888]; ITIH4 (BioGRID) [PMID 24981860]; ITLN2 (BioGRID) [PMID 33961781]; KAT6A (BioGRID) [PMID 36180891]; KCNJ2 (BioGRID) [PMID 29549164]; KLK10 (BioGRID) [PMID 33961781]; KRT1 (HPRD) [PMID 15174051]; KRT31 (IntAct/BioGRID) [PMID 32296183]; KRT9 (HPRD) [PMID 15174051]; KRTAP10-8 (IntAct/BioGRID) [PMID 32296183]; LAMA1 (HPRD) [PMID 3488995]; LGALS3 (BioGRID) [PMID 33961781]; LOXL2 (BioGRID) [PMID 31409639]; LRP1 (HPRD) [PMID 10608878]; MAPK6 (IntAct/BioGRID) [PMID 28514442, 33961781]; MAPT (IntAct) [PMID 26402096, 35063084].
C3 interacts with MASP1 (HPRD) [PMID 9719152]; MATN2 (BioGRID) [PMID 33961781]; MBD4 (BioGRID) [PMID 33961781]; MBNL1 (BioGRID) [PMID 33961781]; MED20 (IntAct/BioGRID) [PMID 25281560]; MED23 (IntAct/BioGRID) [PMID 25281560]; MED4 (IntAct/BioGRID) [PMID 25281560]; MPO (IntAct) [PMID 24355864]; MYCN (BioGRID) [PMID 35013218]; NHLRC2 (BioGRID) [PMID 31594818]; NR3C1 (BioGRID) [PMID 35124280]; NRSN1 (BioGRID) [PMID 33961781]; OLFM4 (HPRD) [PMID 2824652]; OR2A4 (BioGRID) [PMID 33961781]; OR5H6 (HPRD) [PMID 15174051]; P2RX6 (BioGRID) [PMID 33961781]; PAPPA (HPRD) [PMID 6203109, 15174051]; PDE4DIP (IntAct/BioGRID) [PMID 28514442, 33961781]; PDE6D (BioGRID) [PMID 33961781]; PHF11 (BioGRID) [PMID 33961781]; PIGT (BioGRID) [PMID 33961781]; PINK1 (BioGRID) [PMID 33961781]; PLEKHF2 (IntAct/BioGRID) [PMID 32296183]; PPP2R2B (BioGRID) [PMID 33961781]; PRKN (BioGRID) [PMID 32929329].
C3 interacts with PRKX (BioGRID) [PMID 33961781]; PRNP (IntAct/BioGRID) [PMID 29791485]; PTDSS1 (BioGRID) [PMID 33961781]; PTX3 (HPRD) [PMID 12645945]; RAD21 (BioGRID) [PMID 22145905]; RHBDD1 (BioGRID) [PMID 33961781]; RIPPLY3 (BioGRID) [PMID 33961781]; RUNX1 (HPRD) [PMID 15174051]; RYBP (IntAct) [PMID 34316702]; SAMHD1 (BioGRID) [PMID 31797533]; SARAF (BioGRID) [PMID 33961781]; SCGB1D1 (BioGRID) [PMID 33961781]; SERPINC1 (BioGRID) [PMID 24981860]; SERPING1 (BioGRID) [PMID 24981860]; SFXN4 (BioGRID) [PMID 33961781]; SLC16A11 (IntAct) [PMID 28666119]; SLC25A6 (BioGRID) [PMID 33961781]; SNX27 (IntAct/BioGRID) [PMID 28514442, 33961781]; SOX2 (BioGRID) [PMID 34732716]; SRRT (BioGRID) [PMID 33961781]; SSBP2 (BioGRID) [PMID 33961781]; SSUH2 (BioGRID) [PMID 33961781]; ST6GALNAC6 (BioGRID) [PMID 33961781]; STX17 (BioGRID) [PMID 33961781]; TF (IntAct/BioGRID) [PMID 27173435].
C3 interacts with TGM2 (BioGRID) [PMID 21988832]; TIAM1 (HPRD) [PMID 15174051]; TMEM106B (BioGRID) [PMID 33545068]; UBE2U (BioGRID) [PMID 33961781]; VCP (BioGRID) [PMID 36300783]; VHL (IntAct) [PMID 17353931]; VIRMA (BioGRID) [PMID 29507755]; VSIG4 (IntAct/HPRD) [PMID 16530040]; WDR5 (BioGRID) [PMID 33022573]; ZFP36L2 (BioGRID) [PMID 29449217]; ZRANB1 (BioGRID) [PMID 35944360]; ZSCAN20 (IntAct/BioGRID) [PMID 28514442, 33961781].
C3 is in a complex with AGT (CORUM) [PMID 7539791]; APOA1 (CORUM) [PMID 26586272]; APOL1 (CORUM) [PMID 26586272]; HPR (CORUM) [PMID 26586272]; PRG2 (CORUM) [PMID 7539791].